Organism: Homo sapiens
Source: UniBind robust binding sites (part 8 of 8)
Method: ChIP-seq peaks with a well-placed motif match, within 1000 bases of a transcription start site; from most of the collection's experiments

Genes with a site, most supported first, continued:
ENSG00000224187, TPRG1, ENSG00000234076, UTS2B, AC024559.1, LOC102724877, AC117469.1, GP5, FAM43A, RNU6ATAC24P, PPP1R2, APOD, LOC107984010, RNU7-18P, SLC51A, RNU6-910P, UBXN7-AS1, AC092933.2, PAK2, MELTF, FYTTD1, LMLN, ZNF876P, TMEM271, CPLX1,
ENSG00000251639, LOC124900184, ENSG00000215367, CTBP1-AS, FAM53A, MXD4, ADD1, HTT, HTT-AS, ENSG00000248840, ENSG00000270090, ENSG00000250986, MSX1, EVC2, JAKMIP1, C4orf50, JAKMIP1-DT, ENSG00000288588, LINC02481, S100P, ENSG00000282742, GMPSP1, LINC02517, LOC105369250, HS3ST1,
ENSG00000287778, RAB28, NKX3-2, ENSG00000246095, CC2D2A, PFDN1P2, CD38, AC108063.1, ENSG00000248238, ENSG00000248515, ADGRA3, ZCCHC4, ENSG00000228154, SEL1L3, MIR4275, ENSG00000288940, AC016687.2, AC110790.1, ARAP2, ARAP2-AS1, DTHD1, AC093746.1, TBC1D1, LINC01259, AC021860.1,
ENSG00000231160, FAM114A1, MIR574, KLHL5, AC079921.2, WDR19, ENSG00000249207, LINC02265, RNU7-74P, APBB2, UCHL1, UCHL1-DT, LIMCH1, ENSG00000249216, ENSG00000249745, BEND4, AC096734.1, AC111198.1, COX7B2, ATP10D, ENSG00000286294, CORIN-AS1, ERVMER34-1, LNX1-AS1, LNX1,
LOC100506444, PDGFRA, AC111194.1, PAICS, PPAT, NOA1, IGFBP7, AC111197.1, AC108517.1, MIR548AG1, AC097491.1, ENSG00000286664, EPHA5, EPHA5-AS1, AC110809.1, LOC101927237, STAP1, ENSG00000270257, LOC124900175, TMPRSS11F, TMPRSS11BNL, ENSG00000291282, ENSG00000250642, UGT2B7, ENSG00000251284,
SULT1B1, CSN1S2AP, MUC7, AMTN, ENAM, RNU6-784P, ENSG00000250877, COX18, PF4, CXCL3, PPBPP2, CXCL2, ENSG00000289241, EPGN, BTC, PARM1, AC110760.1, PPEF2, SDAD1-AS1, FAM47E, FAM47E-STBD1, STBD1, ENSG00000289515, AC034139.1, CCDC158,
SEPTIN11, ENSG00000289586, RPL7P17, AC092674.1, ENSG00000289379, HMGB1P44, ENSG00000239793, PAQR3, ENSG00000249307, ENSG00000248408, RPSAP39, PRDM8, FGF5, RASGEF1B, ENSG00000250826, ENSG00000289186, SCD5, AC073840.1, ABRAXAS1, PLAG1P1, CDS1, RNU6-469P, ARHGAP24, MIR5705, ENSG00000249262,
SPP1, ENSG00000289034, RNU6ATAC31P, ENSG00000248019, SNCA, SNCA-AS1, MMRN1, ENSG00000251401, AC004054.1, PDHA2, ADH4, DAPP1, H2AZ1, ENSG00000245322, PPP3CA-DT, BANK1, RPL21P49, MANBA, SLC9B2, ENSG00000248740, AC004047.1, AC004053.1, AC004069.1, TET2, ARHGEF38,
ENSG00000250522, NPNT, GIMD1, DKK2-AS2, SGMS2, CYP2U1, CYP2U1-AS1, HADH, AC004067.1, PLA2G12A, AC098798.1, PITX2, ENSG00000288691, NEUROG2-AS1, NEUROG2, AC106864.1, ARSJ, UGT8, NDST4, TRAM1L1, PRSS12, SYNPO2, USP53, ENSG00000178636, EXOSC9,
CCNA2, TRPC3, TRPC3-AS1, BLTP1, LOC124900774, ENSG00000289869, HSPA4L, AC093591.2, LOC101927259, SLC7A11, AC112236.2, ENSG00000286320, ENSG00000196951, CLGN, TBC1D9-AS1, INPP4B, ENSG00000249741, GUSBP5, RN7SKP235, SMAD1, C4orf51, ZNF827, MIR7849, SLC10A7, ENSG00000288998,
RFPL4AP4, ENSG00000250357, FHIP1A-DT, AC097375.4, AC079340.3, AC080078.1, ENSG00000248571, RBM46, RBM46-AS1, ENSG00000250538, NPY2R, GUCY1A1, GUCY1B1, ENSG00000280140, GASK1B-AS1, GASK1B, RNU6-128P, SPMIP2, NPY1R, TKTL2, RNU6-284P, ENSG00000248162, TRIM60, MSMO1, PALLD,
SH3RF1, NEK1, AC079768.4, SAP30, SAP30-DT, LINC02269, MIR4276, MARK2P4, LOC105377557, AGA-DT, AC093840.2, LOC112268472, AC019193.2, WWC2-AS1, ING2, ING2-DT, STOX2, ENSG00000249056, AC084871.1, MIR3945HG, MIR3945, MIR4455, HELT, AC093824.2, CCDC110,
ENSG00000249679, SORBS2, TLR3, LTO1P1, FAT1, LOC105377603, TRIML2, FAUP3, TRIML1, AHRR, CEP72, ENSG00000249650, SLC12A7, ENSG00000271119, ENSG00000291055, ENSG00000288549, IRX4, IRX4-DT, AC126768.1, AC126768.2, IRX2, ENSG00000186493, LOC105374625, AC106799.1, AC010634.1,
ENSG00000250529, LINC02102, TENT4A, ENSG00000285689, LINC02123, CFAP90, AC116361.1, ENSG00000280251, ENSG00000280373, ENSG00000248537, CMBL, ROPN1L, ENSG00000250600, LINC02213, ENSG00000250106, LINC01194, LOC105374655, ENSG00000286970, FBXL7, ENSG00000250250, AC022113.1, MYO10, LINC02217, TAF11L11, ENSG00000248337,
RPL36AP21, ENSG00000248693, RPL32P14, CDH18, LOC100533667, RNU6-909P, RPL9P17, MIR4279, RNU6-1079P, TMEM183AP2, LINC02160, ENSG00000250767, LOC124900957, ENSG00000290548, SPEF2, ENSG00000248349, ENSG00000279737, RANBP3L, SLC1A3-AS1, RNU6-1190P, EGFLAM-AS1, ENSG00000250629, FYB1, C9, LOC124900196,
PTGER4, ENSG00000289540, OXCT1, ENSG00000248668, FBXO4, GHR, SELENOP, AC025171.4, TUBAP14, CCL28, ISL1-DT, PELO, ITGA1, PELO-AS1, RPL13AP13, SNX18, AC034238.2, GZMOP, GZMA, CDC20B, MIR449C, MTREX, ENSG00000250961, LNCBRM, LOC101928505,
RAB3C, AC034234.1, RNU6-806P, PART1, ENSG00000273701, ENSG00000275634, ERCC8, NDUFAF2, LINC03122, LOC105378998, ADAMTS6, LOC124900212, ENSG00000248846, AC010280.1, LOC124900198, ENSG00000249352, OCLN, FCHO2, LINC02230, LINC02122, LINC01332, ENSG00000271714, ENSG00000289535, AC116337.3, ENSG00000249014,
F2RL2, ZBED3, ZBED3-AS1, PDE8B, TBCA, ARSB, ENSG00000250330, ENSG00000249772, SSBP2, LINC03195, RN7SKP34, MEF2C-AS2, CETN3, CETN3-AS1, AC093281.2, RNU4-90P, RPS18P7, AC008799.2, ENSG00000248528, MCTP1, FAM81B, RNU6-308P, ENSG00000250362, FABP5P5, ENSG00000289337,
ENSG00000249746, AC099509.2, ERAP2, YTHDF1P1, ENSG00000248202, ENSG00000249515, ST8SIA4, ENSG00000289912, EIF3KP1, PDZPH1P, ENSG00000251026, ENSG00000272523, ENSG00000289260, AC008871.1, TMEM232, CAMK4, RN7SKP57, NREP, AC010261.1, EPB41L4A, EPB41L4A-DT, TMEM183AP6, MCC, KCNN2, FEM1C,
AC010267.1, AC093295.1, LOC124900192, DTWD2, DMXL1, ENSG00000249494, PRR16, ENSG00000279860, LOX, LINC02201, AC025465.1, ZNF608, LOC105379158, AC011416.3, PRRC1, AC010424.3, ADAMTS19, ENSG00000249421, MINAR2, CHSY3, RNU7-53P, HINT1, ENSG00000290020, FNIP1, ENSG00000273217,
ENSG00000279584, ENSG00000231585, ENSG00000281938, P4HA2-AS1, MIR3936, SLC22A5, MIR3936HG, IRF1, IL5, IL4, ENSG00000230612, ENSG00000288758, AC010307.3, ENSG00000250409, ENSG00000280104, PPP2CA, MIR3661, ENSG00000270177, ENSG00000272772, XTBD1, AC005355.1, CAMLG, C5orf24, TXNDC15, LINC02900,
TGFBI, SMAD5-AS1, ENSG00000274934, ENSG00000277524, KLHL3, MYOT, ENSG00000250159, AC113382.2, RNU6-1148P, REEP2, RNA5SP194, ENSG00000249593, RNU6-572P, SNORA74D, MZB1, SMIM33, ENSG00000249689, ENSG00000286403, UBE2D2, H3P25, AC008667.1, NRG2, ENSG00000254363, PFDN1, HBEGF,
ENSG00000283155, CD14, VTRNA1-3, AC005609.5, PCDHA11, PCDHA12, ENSG00000278915, PCDHB1-AS1, AC244517.9, PCDHB2, PCDHB3, ENSG00000272154, PCDHB7, PCDHB8, ENSG00000279472, PCDHB11, ENSG00000262096, ENSG00000290895, AC005618.1, PCDHGA9, PCDHGA10, PCDHGA12, PCDHGC3, DIAPH1-AS1, PCDH12,
NDFIP1, ENSG00000280047, RNU7-156P, ENSG00000225869, HMHB1, SH3RF2, GRXCR2, RPL35AP17, ENSG00000239602, GPR151, STK32A, ENSG00000250343, HTR4, MIR584, PCYOX1L, ENSG00000253618, CD74, ENSG00000253852, SYNPO, ZNF300P1, GPX3, ATP6V1G1P5, MIR6499, AC011374.1, LARP1,
RPL21P57, MIR378H, GARIN3, ITK, CYFIP2, ENSG00000253653, ADAM19, SOX30, C5orf52, ENSG00000244331, MARK2P11, AC025437.3, ENSG00000279204, AC134043.2, LOC124900203, IL12B, CCNJL, PTTG1, LINC02159, AC008662.1, ENSG00000253512, AC091820.2, ENSG00000253978, WWC1, ENSG00000248222,
ENSG00000279752, ENSG00000289702, ENSG00000288615, LOC100128059, KCNIP1, KCNIP1-AS1, GABRP, ENSG00000253348, RANBP17, ENSG00000253213, MIR3912, LOC124900201, UBTD2, LOC105377730, ENSG00000289170, ENSG00000290019, AC008429.3, MIR8056, LINC01411, MSX2, SNCB, EIF4E1B, AC113391.1, UNC5A, ZNF346,
FGFR4, AC146507.3, B4GALT7, AC139795.2, ENSG00000289390, AC008659.1, CLK4, ZNF354A, AACSP1, ENSG00000253520, ENSG00000250999, HMGB3P22, CBY3, LTC4S, ENSG00000278965, RASGEF1C, GFPT2, LOC102725231, CNOT6, ENSG00000231228, BTNL3, MIR8089, OR2V1, ENSG00000247049, FOXC1,
ENSG00000232999, RNA5SP201, AL445309.1, SLC22A23, RPS25P7, AL162718.3, CDYL, RPP40, FARS2-AS1, FARS2-AS2, ENSG00000279368, AL136361.1, SNRNP48, TFAP2A, ENSG00000183674, ENSG00000229401, GCNT2, MAK, SMIM13, PAGE4P1, ENSG00000290062, AL445430.2, LOC124900221, EDN1, LOC100130357,
AL008729.2, GFOD1, ENSG00000237786, AL022396.1, ENSG00000285639, AL353152.1, ENSG00000289958, ENSG00000234261, ENSG00000271888, 5S_rRNA, RNU6-1114P, ATXN1, ENSG00000229931, ENSG00000286631, KIF13A, KRT18P38, ENSG00000217314, ID4, AL022726.1, AL158198.2, SOX4, LOC105374971, ENSG00000260455, PRL, HDGFL1,
NRSN1, RNU6-391P, GPLD1, KIAA0319, RIPOR2, LOC105374981, AL133268.3, AL133268.2, ENSG00000262400, CARMIL1, SCGN, ENSG00000290217, SLC17A1, SLC17A3, SLC17A2, H3C3, H2AC6, H2BC4, ENSG00000291336, ENSG00000289117, ENSG00000216331, H2AC7, H2BC7, ENSG00000282988, H2BC8,
H2AC8, H3C6, H4C6, H2AC10P, H2BC10, ENSG00000290789, BTN2A3P, BTN3A3, RNU6-502P, VN1R12P, MIR3143, H2AC12, PRSS16, CDCA7P1, POM121L2, ZNF204P, H2AC13, H3C11, OR2W2P, ENSG00000291008, ENSG00000273712, RNU2-45P, GABBR1, ZFP57, AL645939.4,
AL645939.5, ENSG00000229068, MDC1-AS1, DDR1, MIR4640, VARS2, LINC02571, MICB, PRRC2A, ENSG00000289375, ENSG00000289282, LY6G5C, DDAH2, VWA7, ENSG00000285565, EHMT2, TAP2, ENSG00000250264, TAP1, HLA-DPA1, MIR3934, LINC01016, GRM4, CYCSP55, ENSG00000288879,
SPDEF, RN7SL200P, ATP6V1FP1, TCP11, RPS15AP19, MIR5690, FKBP5, STK38, CPNE5, FGD2, TBC1D22B, TMEM217, TMEM217B, RNF8, ENSG00000204110, ENSG00000229559, ENSG00000279942, BTBD9-AS1, ENSG00000236355, ENSG00000219273, SAYSD1, KCNK17, LOC105375050, ENSG00000237947, UNC5CL,
TREML1, ENSG00000290034, TREM1, MDFI, FRS3, ENSG00000124593, USP49, ATP6V0CP3, PTCRA, PPP2R5D, PPP2R5D-DT, PTK7, ENSG00000245261, DNPH1, TJAP1, EXOSC8P1, AL136131.3, LINC03040, SCIRT, TMEM63B, MIR4647, CDC5L, RUNX2, CLIC5, ENPP4,
AL035701.1, ENPP5, RCAN2, CYP39A1, SLC25A27, ENSG00000225730, ADGRF1, RHAG, CRISP3, CRISP1, IL17F, LOC730101, ENSG00000216775, TMEM14A, CILK1, ENSG00000146147, GFRAL, ENSG00000231441, BAG2, ENSG00000226803, RAB23, EEF1B2P5, ENSG00000219085, COL9A1, ENSG00000237643,
FAM135A, FAM135A-AS1, AL589935.3, OGFRL1, LINC00472, RIMS1, MIR4282, OOEP, OOEP-AS1, CGAS, MYO6, MEI4, IRAK1BP1, HMGN3, HMGN3-AS1, LCA5, AL391840.3, ENSG00000235357, ELOVL4, LOC124901351, RPL35AP18, RPSAP72, AL360157.1, UBE3D, DOP1A,
RIPPLY2, AL139232.1, MRAP2, ENSG00000219604, TBX18-AS1, NT5E, ENSG00000280232, SNHG5, LOC124901355, ENSG00000218313, HSPD1P10, ENSG00000279616, ENSG00000213204, CFAP206, SPACA1, AL136096.1, LOC124901358, PM20D2, PM20D2-AS1, GABRR2, UBE2J1, RRAGD, GJA10, RN7SKP110, ENSG00000287789,
BACH2, ENSG00000260271, ENSG00000289988, EPHA7, ENSG00000287683, GPR63, FAXC, USP45, RNU6-1106P, RPL35P3, RNU6-527P, RTN4IP1, ENSG00000289020, LINC02532, RNA5SP212, ENSG00000233511, ENSG00000279498, ENSG00000227072, ENSG00000228976, ARMC2, ENSG00000230290, RNU6-653P, CCDC162P, RNY3P11, ENSG00000287268,
SLC22A16, RPS19P5, LOC105377940, SLC16A10, TRAF3IP2, FYN-DT, TUBE1, FAM229B, ENSG00000237234, LAMA4, SOCS5P5, ENSG00000289925, FRK, TSPYL1, CALHM6, ENSG00000234117, VGLL2, ENSG00000287253, ROS1, LOC107986524, ASF1A, FAM184A, TBC1D32, HSF2, AL354936.1,
CENPW, MTCL3, ENSG00000255330, C6orf58, ENSG00000226149, RPL5P21, ENSG00000218725, L3MBTL3, ENSG00000290067, MIR548H5, MIR548AJ1, ENSG00000280155, EEF1A1P36, TAAR1, ENSG00000223586, AL355881.1, LINC03002, MIR3662, HBS1L, LOC124901405, ENSG00000236703, AL049552.1, LOC101928373, PDE7B-AS1, ENSG00000216519,
OLIG3, ENSG00000230533, AL591468.2, ENSG00000226004, HECA, TXLNB, MIR4465, AL355337.1, ENSG00000232618, ENSG00000257065, LOC100131041, AL023283.1, SHPRH, AL138916.1, STXBP5, AL033504.1, SASH1, ENSG00000217824, UST, ENSG00000236591, FABP12P1, LOC124901526, LRP11, RAET1E-AS1, RAET1E,
ENSG00000285991, ENSG00000216621, ULBP1, ULBP3, PPP1R14C, PLEKHG1, AL450344.3, AL133260.2, AKAP12, RNU6-813P, ESR1, SYNE1, ENSG00000220745, RGS17, IPCEF1, RPL31P29, RNU6-824P, MIR1273C, ENSG00000285797, ENSG00000287092, ENSG00000289830, LOC115308161, AL391863.2, AL391863.1, AL360169.2,
RN7SL173P, EZR-AS1, RNU6-293P, LOC124901449, AL078604.2, AL162582.1, MAP3K4, QKI, ENSG00000270419, LOC124901499, C6orf118, AL590302.1, ENSG00000216624, HNRNPA1P49, AL353747.2, ENSG00000289838, KIF25, ENSG00000229921, LOC101929460, AL354892.1, AL354892.2, LINC00574, AL603783.1, AL596442.2, ENSG00000227508,
AL031259.1, AC093627.3, LOC442497, AC188617.2, AC147651.3, PDGFA-DT, PRKAR1B-AS2, SUN1, GPER1, CHLSN, AC093734.1, MAFK, ELFN1, ENSG00000271163, IQCE, LOC107986760, SDK1, SDK1-AS1, FOXK1, ZNF890P, LINC02983, ENSG00000273084, FSCN1, SNORA80D, CYTH3,
LOC107986763, COL28A1, CCNB2P1, AC004160.1, ENSG00000213875, DGKB, LINC02587, TSPAN13, LOC101927609, ENSG00000283321, TWIST1, AC003986.3, GIRGL, SP8, RAPGEF5, STEAP1B-AS1, KLHL7, ENSG00000230658, AK3P3, TRA2A, ENSG00000227436, LOC107986777, NPY, PALS2, ENSG00000290106,
MIR148A, AC010719.1, ENSG00000288962, ENSG00000289053, LINC02981, KIAA0087, ENSG00000280255, LINC02860, HOXA1, HOTAIRM1, ENSG00000276528, ENSG00000253552, HOXA7, AC004080.4, HOXA11, HOXA11-AS, ENSG00000273961, ENSG00000276496, ENSG00000278334, ENSG00000278020, HOXA13, ENSG00000243766, ENSG00000276609, ENSG00000277469, ENSG00000278708,
ENSG00000277553, HIBADH, CREB5, CPVL, CHN2, AC004593.2, ENSG00000235669, PRR15, ENSG00000223813, WIPF3, PLEKHA8, AC007285.2, ENSG00000283618, LOC105375216, AC007036.3, TRPC6P10, ENSG00000290103, AC004691.1, GHRHR, ITPRID1, ENSG00000237004, RP9P, LINC03013, AOAH, GPR141,
ENSG00000290149, TRGJP, TARP, TRGV10, ENSG00000289366, TRGV9, TRGV8, TRG-AS1, ENSG00000226212, TRGV3, TRGV1, SNORA20B, AC005160.1, INHBA, ENSG00000289403, GLI3, AC010132.1, AC005537.1, STK17A, MRPS24, UBE2D4, MIR6838, AEBP1, POLD2, GCK,
CAMK2B, ENSG00000271586, H2AZ2, AC004847.1, MYO1G, NACAD, ENSG00000289251, ELK1P1, ADCY1, LINC03209, AC023669.1, AC004870.4, TNS3, ENSG00000225507, C7orf57, AC020743.2, FIGNL1, ENSG00000290114, AC079763.1, RN7SKP218, LINC01446, ENSG00000213673, VSTM2A, ENSG00000218586, EGFR,
ENSG00000280890, LANCL2, SUMF2, PHKG1, ENSG00000233028, ENSG00000230639, ENSG00000227986, BNIP3P11, ENSG00000239985, CCT6A3P, LINC03129, AC005482.1, LOC105375344, CT66, AUTS2, GALNT17, GTF2IP4, SPDYE10, TBL2, VPS37D, STX1A, CLDN3, CLDN4, METTL27, LAT2,
AC211433.2, GTF2I-AS1, ENSG00000277072, ENSG00000289346, ENSG00000290833, POR, MIR4651, RNU6-863P, YWHAG, FGL2, MAGI2-AS2, MAGI2, MAGI2-AS3, RNU6-849P, GNAI1, SEMA3C, EIF4EP4, SEMA3E, RPL7P30, SEMA3D, ELAPOR2, SRI, STEAP4, COX6A1P7, TEX47,
DPY19L2P4, CFAP69, ENSG00000289836, AC002064.2, TVP23CP1, CDK14, LINC02932, LRRD1, AC007566.1, AC000065.2, SAMD9L, VPS50, TFPI2, ENSG00000234695, ENSG00000278388, PEG10, ENSG00000230682, ENSG00000219807, PPP1R9A-AS1, PON3, ENSG00000290101, ENSG00000231170, DLX5, LMTK2, NPTX2,
ENSG00000288889, ZNF789, CYP3A5, OR2AE1, AC073842.1, STAG3, GPC2, ENSG00000289690, ENSG00000289691, ENSG00000289760, AC092849.3, ENSG00000184414, ENSG00000289886, PCOLCE, EPHB4, ACHE, MUC12, MIR4653, DGAT2L7P, RPSAP46, COL26A1, LINC01007, AC073517.1, MIR4467, POLR2J2,
POLR2J2-UPK3BL1, DPY19L2P2, PUS7, ATXN7L1, CDHR3, AC004917.1, RNA5SP236, PRKAR2B, ENSG00000243193, ENSG00000250474, AC005046.1, RNA5SP237, RPL7AP42, LSMEM1, HRAT17, ENSG00000279288, GPR85, ENSG00000270997, ENSG00000278894, ENSG00000236580, AC073626.1, FOXP2, MIR3666, MDFIC, TFEC,
CAV2-DT, MET, ENSG00000004866, ST7-OT4, ST7-AS1, ENSG00000273596, ENSG00000275359, ENSG00000277583, ENSG00000288635, ASZ1, ENSG00000234001, ANKRD7, KCND2, TSPAN12, CPED1, RPL18P4, AASS, ENSG00000234418, NDUFA5, ENSG00000289345, ASB15, ASB15-AS1, LOC105375483, ENSG00000186676, AC002057.2,
MIR592, GRM8, ENSG00000292309, MIR129-1, PRRT4, RNU7-54P, RNA5SP242, RNA5SP243, ATP6V1F, FLNC-AS1, ENSG00000244556, ENSG00000241102, RNY1P11, STRIP2, RNA5SP245, LINC03008, CPA1, MEST, ENSG00000274500, ENSG00000278055, KLF14, ENSG00000229858, H4P1, LINC00513, MIR29B1,
MIR29A, RPS14P10, CALD1, TMEM140, STRA8, NUP205, ENSG00000271414, AC015987.1, LOC105375523, MIR490, RN7SKP223, RPS17P12, RPS3AP28, RNU6-1272P, HIPK2, NDUFB10P2, AC004918.4, ENSG00000244292, ENSG00000290670, TRBV7-2, TRBV13, TRBV12-5, AC245427.1, KEL, TMEM139,
EPHA1-AS1, TAS2R62P, OR2A5, ENSG00000290815, ENSG00000240621, NOBOX, RNU6ATAC40P, CNTNAP2, ENSG00000270200, EZH2, ENSG00000286171, AC073140.2, RNY4, RNY1, GHET1, ZNF786, ZNF282, ZNF212, LOC155060, ENSG00000244560, ENSG00000231397, AC073314.1, SSPOP, AC004877.1, ZNF775,
LINC00996, GIMAP8, GIMAP4, GIMAP2, GIMAP1, GIMAP1-GIMAP5, GIMAP3P, AOC1, ENSG00000289052, LOC128092247, AC005486.1, ENSG00000241456, CRYGN, PRKAG2-AS2, CCT8L1P, ENSG00000214106, INSIG1, INSIG1-DT, LOC105375594, EN2-DT, SHH, LOC124901789, AC006967.2, AC006967.3, RPS27AP12,
MIR595, LINC01022, MIR5707, VIPR2, ENSG00000288985, AF067845.5, CLN8, KBTBD11-OT1, MIR596, LOC105377779, ENSG00000253853, LINC03021, LOC105377797, AF287957.1, AF233439.2, VPS51P14, LINC02950, MFHAS1, RNU6-682P, RNU7-55P, ENSG00000254091, RNA5SP252, SOX7, SOX7-AS1, ENSG00000253695,
PINX1, BLK, TRMT9B, RNU6-842P, SGCZ, MICU3, ENSG00000289225, SLC7A2, MTUS1, MTUS1-DT, ENSG00000254054, NAT2, PSD3, SH2D4A, CSGALNACT1-AS1, SLC18A1, ATP6V1B2, LINC02153, AC021613.1, ENSG00000280215, XPO7, NPM2, HR, HRURF, REEP4,
ENSG00000254064, AC037459.3, AC105046.1, AC037441.2, RHOBTB2-AS1, TNFRSF10C, ENSG00000289461, SLC25A37, NKX2-6, AC012574.1, NEFM, AC011726.3, EPHX2, CLU, PBK, LOC100130612, MIR4287, ENSG00000253290, ENSG00000253615, PNOC, ENSG00000259196, KIF13B, AC084262.1, LINC00589, TEX15,
NRG1, AC067838.1, RN7SL621P, ENSG00000254309, RPL26P25, AC124067.2, AC124067.4, AP006545.1, RNU6-988P, AC087362.1, FGFR1, AC016813.1, HTRA4, AC108863.2, AC104393.1, GINS4, AC009630.2, ENSG00000289514, POLB, AC090739.1, CHRNA6, RNU1-124P, POMK, ENSG00000253198, ENSG00000254348,
ENSG00000215177, ENSG00000253330, ENSG00000224594, ENSG00000279881, ENSG00000286878, SNAI2, ENSG00000288761, AC013701.2, SNTG1, ENSG00000289095, LOC124902078, ENSG00000254314, AC113139.1, ENSG00000254687, AC022034.4, AC100821.2, MRPL15, LOC105375840, LOC105375844, XKR4-AS1, LOC124900263, SDR16C6P, AC104051.1, LINC01602, TOX-DT,
TOX, AC068389.1, NARS1P2, NKAIN3, ENSG00000285971, GGH, RN7SL135P, AC012535.1, ENSG00000253493, LINC01299, PDE7A, ENSG00000272192, ENSG00000285655, MCMDC2, PPP1R42, PREX2, LINC01592, LINC01603, SULF1, RPL13P11, RPS20P20, AC022893.1, AC111149.2, ENSG00000253383, ENSG00000254105,
UBE2W, ENSG00000258677, ENSG00000286113, RNU6-1300P, LOC105375903, RPS3AP32, MIR2052HG, PI15, AC011632.2, CRISPLD1, HNF4G, ZFHX4, PKIA, ENSG00000254352, AC009686.1, RN7SL41P, RPSAP47, RN7SL107P, ZNF704, ENSG00000253677, FABP5, ENSG00000254027, RALYL, AC011773.1, CA13,
ENSG00000258256, AC011773.2, CA1, CA2, ENSG00000253549, LINC02849, AC100801.1, WWP1, WWP1-AS1, NTAN1P2, CPNE3, MIOXP1, LOC100419762, RPSAP74, ENSG00000248231, NECAB1, C8orf88, SLC26A7, ENSG00000253118, IRF5P1, AC084346.1, RPL34P18, ENSG00000275386, CDH17, RPS4XP10,
FSBP, ENSG00000261437, ENSG00000253429, CFAP418, CFAP418-AS1, SDC2, MTDH, AP002982.2, RPS23P1, MATN2, ERICH5, RPL19P14, AC016877.3, ENSG00000237704, MIR599, MIR875, FBXO43, ENSG00000253299, RNF19A, AP003472.2, AP000424.2, RPS20P23, RNU4-83P, ENSG00000253395, RNU7-67P,
AP001208.1, GRHL2, GRHL2-DT, ENSG00000289048, NCALD, MIR5680, RNU6-1224P, ENSG00000250684, ENSG00000266289, RNU6-1011P, ENSG00000253477, RIMS2, ENSG00000285982, ENSG00000254644, ENSG00000279138, ZFPM2, ANGPT1, PGAM1P13, AC087620.1, EIF3E, EMC2, AC022634.2, SYBU, ENSG00000248050, LINC01609,
H2AZP7, CSMD3, ENSG00000227514, AC103993.1, LOC105375713, AARD, SAMD12, ENSG00000281641, TNFRSF11B, MAL2, CCN3, DEPTOR, ENSG00000245330, COL14A1, AC037486.1, ENSG00000253819, ENSG00000253258, SACK1A-AS1, ENSG00000243498, AC090193.1, LOC101927588, ENSG00000253227, MIR6844, LINC00964, SQLE,
SQLE-DT, ENSG00000253111, LINC00861, RFPL4AP5, AC084116.1, CCAT2, POU5F1B, CASC8, CASC11, ENSG00000278324, MIR1207, LOC124902022, ENSG00000229140, GSDMC, AC090987.1, ENSG00000253507, SLA, ENSG00000283197, ENSG00000289906, MTND2P7, LOC101927798, LOC101927822, AC105180.1, MIR30D, AC040914.1,
ZYXP1, ENSG00000279766, ENSG00000280035, AC100803.3, PTP4A3, LOC124900270, LINC00051, ARC, LOC101928087, ENSG00000289411, LY6K, LY6E, ENSG00000247317, MAFA, AC067930.3, NAPRT, ENSG00000279605, EPPK1, PARP10, ENSG00000204791, AC233992.1, MIR6848, SCRT1, TONSL, ZFTRAF1,
TMEM276-ZFTRAF1, TMEM276, AC084125.4, LRRC24, AF186192.3, AL158832.1, LOC124902108, KANK1, AL161725.2, DMRT1, DMRT2, VLDLR, VLDLR-AS1, ENSG00000290482, ENSG00000227835, LINC01231, SLC1A1, SPATA6L, INSL6, AL135786.2, RANBP6, TPD52L3, ENSG00000233367, LINC02851, AL135923.1,
AL355672.1, LURAP1L, ENSG00000214121, AL161449.2, ENSG00000288556, RPL7AP47, AL137017.1, RNU6-1260P, FREM1, RNU6-559P, RNU6-319P, BNC2-AS1, CNTLN, AL442638.1, RN7SKP258, ENSG00000236857, ADAMTSL1, AL391834.1, AL591222.1, MLLT3, FOCAD-AS1, HACD4, IFNA6, MIR31HG, H3P30,
CDKN2B-AS1, AL449423.1, ENSG00000227607, AL451137.2, TEK, MOB3B, ENSG00000285103, MIR873, HSPA8P17, LINC01243, ACO1, TCEA1P4, SUGT1P1, ANKRD18B, TRBV21OR9-2, TRBV29OR9-2, SNORD121A, UBAP1, RN7SKP24, ARID3C, ENSG00000288583, DNAJB5-DT, DNAJB5, ENSG00000235619, CD72,
AL133410.1, TMEM8B, FAM221B, ENSG00000285645, OR2S1P, RECK, GLIPR2, AL450267.1, PAX5, AL513165.1, ENSG00000255872, ENSG00000291061, ADGRF5P1, RNA5SP284, ZNG1E, LINC01506, PIP5K1B, FXN, ENSG00000285130, TJP2, ENTREP1, RPL24P8, TRPM3, ANXA1, AL451127.2,
LOC101927358, RORB, PCSK5, FOXB2, VPS13A, VPS13A-AS1, GNA14, GNAQ, PSAT1, LOC101927450, AL161782.1, RPS19P6, AL138749.1, ENSG00000237072, TLE1, TLE1-DT, RNU6-1035P, RPS6P12, FRMD3-AS1, FRMD3, RMI1, AGTPBP1, LINC02834, GAS1, GAS1RR,
ENSG00000288903, ENSG00000288968, LOC112268032, ENSG00000290883, ENSG00000287750, ENSG00000276535, AL390791.1, ENSG00000231799, ENSG00000285907, MIR4290, AL162585.1, LINC02957, AL158071.4, AUH, ENSG00000233081, ENSG00000290644, PRSS47P, IARS1, ZNF484, ALOX15P2, SUSD3, PHF2, MIRLET7F1, MIRLET7A1, AL354893.2,
AL161729.2, PTCH1, AL354861.3, LOC112268039, HSD17B3-AS1, AL133477.3, PRXL2C, CTSV, ENSG00000254633, XPA, FOXE1, MIR6854, ENSG00000229338, TGFBR1, SEC61B, ALG2, MSANTD3, TMEFF1, ENSG00000230161, GRIN3A, ENSG00000235901, LOC100421294, ABCA1, AL359182.1, CT70,
FSD1L, FKTN, FKTN-AS1, ENSG00000279609, TMEM38B, ENSG00000234323, MIR8081, ZNF462, LOC340512, RAD23B, ENSG00000213558, ENSG00000226825, ENSG00000289987, KLF4, ENSG00000236005, RNA5SP293, FRRS1L, PTPN3, PALM2AKAP2, C9orf152, RNA5SP294, ZNF483, PTGR1, GNG10, ENSG00000259953,
ENSG00000271631, MUPP, FAM225B, SLC31A2, RNF183, ENSG00000237073, KIF12, COL27A1, AKNA, ATP6V1G1, TEX48, TNFSF15, DELEC1, TNFSF8, AL691420.1, PSMD5, AL513122.2, GGTA1, DAB2IP, TTLL11, NDUFA8, MORN5, LHX6, RNY1P15, LHX2-AS1,
NEK6, ADGRD2, NR5A1, MIR181A2HG, WDR38, RNU4-82P, ENSG00000235332, RN7SL30P, AL161731.1, AL450263.1, SH2D3C, MIR4672, AK1, PIP5KL1, AL360268.2, AL360268.1, LCN2, DNM1, AL359091.4, TMSB4XP4, ENSG00000234705, IER5L, AL353803.4, AL391056.2, PRRX2-AS1,
PTGES, MIR6855, FNBP1, AL136141.1, GPRACR, RPL19P15, AL157938.2, PRRC2B, ENSG00000291303, AL358781.1, RAPGEF1, MED27, AL445645.1, SPACA9, GBGT1, ENSG00000285245, ABO, ADAMTSL2, RXRA, MIR4669, AL669970.2, LINC02907, PPP1R26-AS1, KCNT1, CCDC187,
MIR4673, LINC01451, LCN6, MIR6722, ENSG00000273066, ENSG00000272679, CCDC183-AS1, PHPT1, ENSG00000288873, CLIC3, LINC02908, AL807752.3, GRIN1, LRRC26, MIR3621, SLC34A3, STPG3-AS1, BX255925.4, ENTPD8, MIR7114, ZMYND19, ENSG00000255585, MT-TF, MT-RNR1, MT-ND3,
MT-ND4, MT-CO3, MT-TG, MT-TR, MT-ND4L, MT-TH, ARSF, ENSG00000228459, ZNF839P4, HADHBP1, CLCN4, MID1, TLR7, LOC105373133, ENSG00000289959, AC079171.1, RAB9A, RPL35AP37, ASB9, ENSG00000289237, RNU5F-7P, ENSG00000226536, GRPR, LOC100132857, TXLNG,
REPS2, ENSG00000227873, SCML2, CDKL5, ENSG00000237836, ADGRG2, SH3KBP1, EIF1AX, AL807740.1, CNKSR2, LOC124905258, PHEX, GK, FTHL17, ENSG00000249467, PRRG1, ENSG00000250349, XK, DYNLT3, H2AL3, RNU7-7P, MID1IP1, AF241728.2, RPS11P7, ENSG00000235685,
ENSG00000237661, TATDN2P1, RPL19P20, CHST7, JADE3, RGN, CDK16, SYN1, CFP, CXXC1P1, SSX3, ENSG00000225055, SLC38A5, PORCN, PORCN-DT, WDR13, ENSG00000279155, PLP2, FOXP3, CCNB3, TSPYL2, HUWE1, RRAGB, UBQLN2, FAAH2,
ZXDB, MTMR8, ZC3H12B, AL034397.2, LOC100129144, AR, BMI1P1, STARD8, EFNB1, AL158141.1, OTUD6A, MED12, LOC107985688, CXCR3, ERCC6L, PHKA1, NAP1L6P, NAP1L2, CHIC1, MAP2K4P1, ENSG00000277577, ENSG00000291306, RN7SL648P, ENSG00000277922, ZDHHC15,
MAGEE1, RPL7P54, P2RY10, GPR174, TENT5D, CHMP1B2P, HDX, POF1B, PABPC5, PABPC5-AS1, ENSG00000252296, CENPI, ARMCX3, ZMAT1, NXF3, TCEAL1, TMSB15B, ENSG00000231728, ENSG00000288597, RADX, PRPS1, COL4A5, COL4A6, TRPC5OS, LHFPL1,
PLS3, LINC01285, CT47C1, PGRMC1, SLC25A43, NKRF, ENSG00000289864, ENSG00000237025, SH2D1A, MTCO1P53, APLN, XPNPEP2, SASH3, ZDHHC9, MBNL3, GPC4, RPSAP63, MIR106AHG, PHF6, HPRT1, LINC00629, LINC02243, RTL8B, ENSG00000274024, SMIM10L2A,
INTS6L, INTS6L-AS1, ENSG00000231513, ENSG00000291054, IDS, ENSG00000176289, AC244197.2, TMEM185A, MAGEA11, MIR2114, CD99L2, MAGEA4, MAGEA4-AS1, MAGEA10, ENSG00000231937, LOC100533997, NSDHL, CETN2, ZNF185, BGN, CCNQ, DUSP9, PLXNB3, SRPK3, L1CAM,
AVPR2, MIR3202-1, MIR3202-2, FLNA, AC245140.3, GDI1, RAB39B, TRPC6P1, LINC00278, TBL1Y, AMELY, ENSG00000289826, ENSG00000114374, ENSG00000286009, NLGN4Y, ENSG00000234620

Transcription factor: GABPA (GA binding protein transcription factor subunit alpha)
